# negative regulation of behavior (GO:0048521)

Organism: Mus musculus
Source: miEAA, GO Annotations indirect mature

microRNAs (1):
- mmu-miR-503-5p
